Term: brain (part 4 of 4)
Species: Rattus norvegicus
Database: TISSUES (Jensen lab), experiments channel; confidence from 1 to 5
Description: 1: The portion of the vertebrate central nervous system that constitutes the organ of thought and neural coordination, includes all the higher nervous centers receiving stimuli from the sense organs and interpreting and correlating them to formulate the motor impulses, is made up of neurons and supporting and nutritive structures, is enclosed within the skull, and is continuous with the spinal cord through the foramen magnum. Also named encephalon. 2: A nervous center in invertebrates comparable in position and function to the vertebrate brain.
Identifier: BTO:0000142
Parent terms: part of central nervous system; part of head
Child terms with annotated genes: brain stem (3199); forebrain (3525); limbic system (3386); brain ventricle (4035)
Aspect: BrendaTissueOBO
Further genes annotated only to more specific terms: 748

Genes annotated directly: confidence 0, BodyMap | confidence 1, MIT, continued:
Egflam, RT1-CE5, Krt2, Rbm24, Hhipl1, Bcl9l, Mycl, Clec3b, Rfx1, Foxk1, Fbrs, Ntng2, Rreb1, Hook2, Atat1, Npepl1, Fmod, Angptl4, Thg1l, Cherp, Plekha7, Inafm1, Fbl, Rps10l1-2, Adora2b,
Clic5, Nova2, Kcne5, Sh3bp1, Lsm2, Gstm6, Etv6, Harbi1, Sfrp1, Ap1g2, Pdgfb, Sema4c, Zfhx3, Wnt4, Kics2, Mn1, Slc22a6, Ercc4, Wipf3, Slc9a2, Dnaaf10, Lims2, Pdk4, Ttc28, Tox2,
Tmem74b, Hrh1, Panx1, Drc4, Dhrs11, Cobll1, Zfp526, Bag3, Zswim9, Dnai7, M0RD07_RAT, Igsf3, Gpat3, Hmox1, Clba1, Ndor1, Ccdc159, Shld1, Cox15, Slc12a9, Ap5s1, Nkd2, Eif4ebp1, Ddc, Mier2,
Trim54, Serping1, Bmp4, Hrh2, Mex3d, Chrm4, Emx1, Rnase4, Zfp775, Stac2, Nkain3, Rhbdf1, Rgs16, Dlk1, Brpf3, Acvr2b, Nr2f2, Prmt2ip, Ager, Efna1, Mex3b, Sh3pxd2b, Sp2, Klhdc8a, Thumpd2,
Wfdc2, Nfam1, Gstt1, Th, Tsr3, F1M7L9_RAT, Slc41a3, Rpap1, Cdkn1a, Cox6a2, Zfp467, Chac1, Trim36, Gng13, Trip6, Rab22a, Rspo2, C1h19orf47, Atp23, Tmem201, Prdm15, Lgals9, Fgfrl1, Pom121, Zfp703,
Emc9, Lyzl4, Irf5, Hemk2, Lpin3, Srd5a3, Phlda1, Galns, Dchs1, Mad2l1bp, Neurl1b, Gzmm, Heatr6, Acvrl1, Klhl36, RT1-Da, Scarf2, Glyctk, Pyroxd2, Rai2, Cpped1, Xkr8, Ubiad1, Slc37a1, Crabp1,
Tox3, Ssh1, Mideas, Prelp, Lipe, Zscan29, Cdk18, Sema3f, Drd2, Myd88, Perp, Ppm1m, Dlk2, Ucp2, Hsd17b7, Slc6a3, Inha, S100a11, Mov10, Ifitm3, Gal3st1, Plpp2, F1M265_RAT, Scrt2, Catip,
Ctu1, Zswim4, Sh3rf3, Phf13, Zfp710, Kank4, Ppp1r3g, Tnfsf12, Sipa1l3, 5330417C22Rik, Smo, Znrd1as1, Ebp, Slc26a8, Zfp579, Dxo, RT1-CE4, Arid5a, Rabif

Genes annotated directly: confidence 0, BodyMap; MIT (1614):
Defb1 Parp10 Tor4a Il17rb Gna14 Irgm Klhdc4 Tradd C19h16orf46 Tm4sf19 Ccdc14 Sowahc Slc9b1 Avp Hacd4 Rmdn2 Tpx2 Abl1 Cetn4 Kif7 Setmar Avil M0RA85_RAT Trhr Cndp1
Ptgr1 Clec10a Rig1 Tent5a Tmem200b Klhdc9 Adm Fchsd1 Lhx6 Blm Ern1 Ubap1l Tnnc1 L2hgdh Gpha2 Lig1 Pcdhb22 Shc4 Esrrb Trpc2 Lck Hrct1 Lbhd2 Hcls1 Drc10
Prr32 Poc1a Hpgds Gli1 Traip P4ha3 M0R7J0_RAT Ctla2a Q6TXE7_RAT Airim Atp10d Ddb2 Tfap2d Tex30 Vash2 Gmip Slc16a12 Cyp11b2 Ccnf Pth2r Lpxn Rgs18 Col4a3 Wdr5b Klf8
Clgn Agpat2 Oas1b Fancl Cavin4 Adamtsl4 Echdc3 Hs3st5 Lrrk1 Spi1 Ism2 Baat Irag1 Slfnl1 Tagap Pus7l Dok7 Rnls Zbtb49 Apoh Adap2 Mtfr1 Wnt6 Fcgr1a Art3
Shh Frrs1 Ears2 Cd276 Slx4ip Cps1 Kiaa1614 Dsn1 Acot4 Mthfr Ebf2 Mgam Chrna2 Sox11 Glipr2 Grid2ip Loxl2 D3ZUD1_RAT Zfp217 Apoa2 Gng14 D3ZE97_RAT Slc17a8 Gnb3 Egfl8
Thbs2 Oma1 Gnrh1 Cebpa Chat Xdh Pygl Rccd1 Itgb4 Chodl Lnp1 Ms4a6a Mgmt Cd33 Bcl2l11 Csf3r Il18 Drc8 Pnma1 Vipr2 Ccl19 Anlnl1 Pdlim3 Sertad3 Trim62
LOC300308-2 Irag2 Fam110d Evi2b Nherf4 Dscc1 Chdh Zfp773-ps1 Wfdc10a Nek10 Accs Sh3rf2 Nin Myom2 Ptprc Ptgfr Cpa2 Dnai3 Pcdhb21 F1LQ15_RAT Rd3l 2010315B03Rikl Slc38a11 Smagp C3h20orf96
Pim1 Ankrd66 Ccdc177 Mmp2 Pappa Ankub1 Mgme1 Crybb1 Zfp879 Plg Mmp19 Prrt4 Epn3 Linc00176 Zfp583 Arhgap9 Nek8 Tnfaip2 Epsti1 Arid3a Osmr Dhfr Ccdc17 Rps12l4 D3Z874_RAT
Pah Rmp64 Cysrt1 Barhl2 Atp2a1 Spmip1 Cox4i2 Tgfbr3l Npy2r Tlr2 Kcna5 Nckap5 Fgd2 Cfap74 Zkscan2 Epcam Cntrob Otos Kcnj8 C1qtnf12 Palb2 Il4i1 Dynlt5 Irak3 Cdc14a
Mob3c Aspm Ccdc102a Slc38a4 Cfap52 Pcdhga1 Zfp366 Gfpt2 Myo1f Rspo1 Trim16 Mslnl Pcsk4 Zfp819 Lgr5 Pappa2 Trpm4 Myof Ston1 Ackr5 Tfap2b Gins3 Rbpms Cpap Cfap96
Fcgr3a Paqr5 Ccr10 Pola2 Gpr149 Vipr1 Spsb4 F1M7H3_RAT Trappc3l Itgb3bp Zfp36l2 Cfap91 Vangl1 Pwwp3b Nemp1 Mgarp Adamts6 Wdr90 Clec3a 1700092M07Rik Lins1 Dock8 LOC685488 Jmjd7 Ecel1
Phldb2 Pawr Crh Ribc1 Fgf18 Spdya Slc25a43 Cyp1b1 Tekt4 Mtbp Cenpk Usp18 Scube2 Stbd1 Mettl27 Uba7 Pdcl2 Kif9 Rxfp1 Cyp2t1 Akna Ptpn13 Col8a1 Csf2ra Sack1h
Adcy7 D4AE02_RAT Kdr Zwilch Phf21b Hapln3 Zfp641 Cplane2 Cdk6 Tent5c Rbm43 Mettl24 Ifit2 RT1-CE7 Lcn12 Tekt2 Disc1 Sox7 Smim35 Ucma Ninl Col24a1 Ccl24 B3gnt4 Kiaa1755
Casp1 Tlr4 Nexn Tceal7 Ifitm6 Zfp866 Rhoj Mpz Zmynd12 S100a9 Cped1 Zfp605l1 Slco4c1 RT1-N3 Cd55 Pgghg Klhl1 M0R4Y7_RAT Faap100 Ccdc61 Insyn2b Senp1 Ggnbp1 Eqtn Gngt2
Zfp494l1 Gpr6 C5h9orf43 Zc3hav1l Klhl14 Rfx2 Dus4l F12 Rad9b Cldn1 Rexo5 Fbxw10 Pik3ap1 Chst3 Slc10a5 Aox4 Fcna D3ZMU9_RAT Cyp2j4 Nlrp3 Ptpn14 Sbsn Zpbp Nek11 Rasl12
Slc27a5 Stk32a Tpk1 Relb Ecscr Mrgprf Piwil2 Cks1b Eif5b-2 Tnfsf10 Crispld2 Ugt1a1 Mfrp Dnaaf11 Rhobtb1 Sfrp2 Bcl2l12 Ttc6 Ca5b Mpp4 Bicc1 Mob3b Kcnmb2 Arid3b Sirt4
Erich5 Wnt16 Lrig3 Cmya5 Tubb6 Lin28b 9530082P21Rikl Clec14a Rgn Znf454 Nbeal2 Cyp4f1 Mtf1 Alox5 Cd300lf Gja4 Gprc5c Gpr101 C5h8orf88 Gimap7 Gimap8 Rnf207 Celsr1 Itgad Ppp1r3b
Ggta1 E2f2 Nadsyn1 Isg15 Sft2d2 Stoml3 Krt71 Gpr139 Susd3 Sncaip Cxcl16 Armcx1 Frat2 Cgn Abra Ppp1r2l1 Cfap161 Mettl8 Rp2 C2cd4d Sytl1 Plagl2 Pla2g4a Ifi47 Serhl2
Fam161a Trim25 Ly86 Akr1c12 Dynlrb2 Atp8b3 Alox5ap Piezo2 Inhca Cimip5 Slc22a3 Msx2 Fam178b Dusp5 Dusp2 Shq1 Srpx Xk Rtp4 Col14a1 Fbxl18 Spag8 Plod2 Apbb1ip Bcl2a1
Slc25a35 Gfral Uhrf1 Tk1 Rec114 Chrm5 Zscan2 Shisa2 Agbl3 Ednra Gata2 Dysf Tlk1 Mcm6 C1h10orf143 Kcng3 Ikzf4 Nudt1 Hpd Lpar4 Htr6 Gsto2 Zkscan7 Zfp174 S1pr2
Ttc22 Mepe Mks1 Vsig10 Prss35 Ngfr Prlhr Col23a1 Eno4 Mogat1 Xrcc2 Reep4 C8g Tspo Pck1 Lipt1 Plscr4 Spata32 Fbln5 Rbm12b Gch1 Obsl1 Lama1 Mnmip1 Cd14
Tap1 Dapk2 C4h2orf68 Nek5 Fanci Chrna3 Emilin2 Rad21l1 Mroh5 Afg2b Zfp503 Skida1 Gpr21 Cyp19a1 Cidea Wdr25 Rsph14 LOC102555635 Ifi44l Nnmt Casr Bambi Fam184b Maml1 Cimip6
Ybey Ahsg Esyt3 Glra3 Gask1a Nat1 Mdh1b Sack1f Tnnt3 Ribc2 Ccnjl Krt8 Epcip C2h3orf80 Adamts17 Fam43a Lipt2 Fli1 Fgb Hpx Mcm8 Pnpla3 Lrrn4cl Zc2hc1c Eya2
Ttc32 Itga8 Adamts12 Mecom Zic4 Cyb561a3 Ccdc77 Evc Hsd17b13 Tceanc Vegfc Tekt5 Neu3 Plscr1 Rsph3 Aplnr Zfp112 Pcdhgb1 Tmem212 Ap1s3 Jhy Zscan20 Atp6v1c2 D4AB39_RAT Slc35f2
Igtp Dok1 Plp2 Pold1 Cdca7l Fst Chrne Hck Abtb2 Sgcg Amhr2 Tmem81 Fam241a Apobec1 Mlnr Trpv3 Hoga1 Cyp27a1 D3ZU04_RAT Fign Dact1 D4A6B9_RAT Zfp618 LOC102555453 Uncx
Lyl1 Ceacam18 Mc4r Tgif1 Tmem35b Spata1 Hpgd Itgae Acrbp Pcdhb2 Amer1 Trpc7 Clic3 Ddr2 Stat5a Nudt13 Map3k14 Mettl2a RT1-T24-3 Chst6 Gpr157 Dse Pdlim2 Ccna2 Itga9
Cd274 Znf354b Cyp2e1 Crkl Pla2g5 Adamtsl5 Sox17 Dcbld1 Postn She Slc8b1 Fam72a Stxbp2 Hvcn1 Dlg5l13 Ar Nme6 Phactr4 Marchf10 Enpp1 Ceacam1 Niban1 Susd5 Pycr1 Racgap1
Tbx18 Pctp Inhba Atp6v0a4 Ppm1j Baz1a RT1-M6-2 Rrad Faap24 D3ZV29_RAT Adamts15 F1LYJ1_RAT Hspg2 Arhgap36 Fanca Barx2 Fgd5 Cfd Baiap2l1 Gpr45 Ltc4s Ctrl Serpinb6b S1pr3 Polg2
Trabd2b L3hypdh Klkb1 Cdca7 Col4a4 Cdkn3 Vwa7 Zic3 Arhgap28 Arhgef15 Pcdhb8 Rbm47 Vgll3 Six4 Tm4sf4 Cbr3 Rab20 Kif23 Plaat1 Crispld1 Acacb Clec4a3 Bora Lratd2 Cd200r1
A630001G21Rikl Ephb4 Cep135 Sass6 Adamts9 Calml4 Pars2 Traf3ip2 Myh1 Haus4 Il17rd Rab32 Myh7b Pomc Dennd2c Fancf Fcgr2b Ghrh Cdc42bpg Casp8 Efhc2 Pmf1 Smtn Mthfd2l Tnfrsf1b
Ankfn1 Cpz F1LTG5_RAT Ntmt2 Ccdc163 Ccdc74a A3galt2 Cfap144 Fam180a Ybx2 Cybb Slc25a24 Slc22a4 Tff3 Adtrp Pla2g3 Dtx2 Helq Sln Aldob Kctd14 Pycard Fam78a Cxcr4 Pdia5
C20h21orf58 Ung Ebf3 Nfkb2 Mcm9 Cbx2 Tmem215 Papln Thbs1 Sack1d Kif27 Plac9 RT1-CE10 Notum Il17rc Ankmy1 Slc44a5 Casp12 Adamtsl2 Rad51c Exoc3l1 Tmem140 Znf442 Bhmt Dhodh
LOC102553495 Dpp4 Adgrg2 Tspan18 Lemd2 Ptger3 Pld6 Cd164l2 Kif19 Ttll9 Spry1 Msx1 Cited4 Atp7b Bcl2l10 Irf8 Il15 Ushbp1 Kdelr3 Emp2 Prrg3 Map10 Rxfp3 Nfkbiz Edn1
Slc40a1 Pdgfrl Tigd5 Wdcp Dnaaf1 Sp110 Cd180 Spata18 Rpl10l Shroom4 Gbp7 Lgr6 Npr3 Entpd7 Eef1akmt4 Rilp Hfe Atg10 Rasa4 Ccdc190 Ppp1r3e Ppidl1 Slc39a8 Tpcn2 Nrtn
Drc12 Brca2 Slc12a7 Samhd1 Nat8f1 Nusap1 Pln Tspan1 Rassf9 Cmtm8 Pdzrn4 Homez Dnase1 Ppp2r3b Zfp455 Ifih1 Sntg2 Ptgs1 Tecta Wnt2b Ccdc88b Grxcr1 Ahr Cbr1l2 Cd84
Angpt2 C2h5orf34 Samd15 Ccdc125 Sec16b Usp49 Cyp3a62 Cks2 C15h14orf93 Igfbpl1 St14 Mettl4 Ackr2 Tacc3 Kctd11 Tha1 Eda Polr3g Urb2 Sh3bp2 Gusb Il1r1 F1M3N3_RAT Tedc1 Slc35d3
Lsm6 C14h1orf146 M0R5J4_RAT Mtnap1 Ncapg2 Kcnj5 C8h11orf71 Ptafr Fbxo5 Alox15 Dnhd1 Tnfaip6 Eps8l2 Rassf7 Zfp764 D3ZWV2_RAT Zfp839 Dnmbp Tdp1 Adamts20 Trim15 Rhod Cibar2 Selenov Fam117a
Tmem198b B3gnt7 Abi3 Fadd Rn50_X_0711.1 M0R7P6_RAT Cep295nl Pnpla1 Spem1 Tafa4 Cstdc2 Abi3bp Tmod4 Arhgap45 Atoh7 Plscr5 Wdr89 Naif1 Plek Cfap43 Ajuba Nuf2 Tbxas1 Etfbkmt Oca2
Rn50_20_0464.2 Gbp2 Adh1c Trim67 Lgals3 Hmcn1 Dennd1c Zim1 Nyx Ppara Ikzf2 Hnrnph3 Col8a2 Card10 Rassf6 Zgrf1 RGD1560775 Nmbr Tnfaip3 Gpr135 Htr5b Pcdhb12 Icam1 Rn50_5_0825.2 Ly6k
Cpxm2 Zfp786 Riiad1 Hcrt Cerkl S100a3 Psmb8 Dux4 Frem1 Htr1d Ssmem1 Scn7a Cd4 Lcmt2 Mmel1 Cenpo Ackr4 Frem2 Ddit4l Shisa3 Zfp804b Saal1 Proser2 Hk2 Morn3
Itga4 Gstcd Nphp3 Tbc1d2 Syk Dlx6 Krt10 Mcub Il1rn Heph Fank1 Prr35 Slc26a6 Plce1 Cspg4b Abcd4 Slc35d2 Kcnh6 Cdca8 Havcr2 Iqcc Bub1 Lrrc27 Nhs D4AB96_RAT
Smad6 Cdc7 Kntc1 Shpk Bend7 Gml Zbtb3 Col20a1 Tnfrsf12a Nostrin Gk5 Asgr1 Wnt5a Gbp5 C1h19orf81 Ccdc146 Rbm46 Nmb Chst9 Folr2 Tstd1 Spag6 Plac8 Wdr4 Smim5
Ccdc160 Fzd6 Prr16 Kcnk13 Qprt Il12a Shmt1 Tkfc Dstl1 Ascl1 Zfp707 Zbtb8b Itga11 Clec4a1 Ptpn6 H2al3 Slc2a5 Adss1 Rps12l1 A0A1W2Q6M9_RAT Ch25h Fsbp Rad51 Styxl1 Tube1
Pon3 Bach2 Tmem86b Dglucy Cox8b Pspn Tsku Ca13 Cth Sgcd Msrb3 Zbtb8a Lrrc56 Cdk2 Lamc2 Casq1 D3ZGW6_RAT Tc2n Nr1h3 Serpinb1a Layn Ikbke Slc38a5 Mrc1 Acan
Brme1 Ropn1l Asxl3 KACB_RAT Irf6 Gpr183 Lat2 Hist1h4a Gpsm3 C7h12orf42 Pfkfb4 Npff Arhgap11a Card6 Arhgap19 C9h2orf72 St6galnac2 Slc9b2 Adamts18 Efcab10 Lrg1 Lhb Lhx5 Nradd Stac
Irak4 D4A5L9_RAT Ehhadh Wfikkn1 Cybrd1 Ccdc81 C13h2orf76 Pcdhb3 Gper1 Sult5a1 F1LPW6_RAT Septin1 Kif26a Fermt3 Efhc1 Tfap4 C15h8orf58 Galr1 Pvr Pde6g F1M172_RAT Tmem170a Zic5 Fndc7 Il13ra1
Rbpjl Lrriq1 Ada Itgb2 Lrrc17 D4A829_RAT Slc26a10 Vstm4 Spn Cmklr1 Fyb1 Xkr7 Cklf Upp1 Grem1 Metrnl Intu Edar Spata24 Trmo Rflna Fabp4 Dhx58 Dock6 Thbd
D4AAQ0_RAT Cyb5rl Rai14 Ovol2 Notch4 D3ZAE4_RAT Emp1 Lnx2 Slc45a3 Tuft1 Nrros Zc3hav1 Lhx1 Trpt1 Ryr1 Mei4 Ptprcap Als2cl Dnase1l2 F1M6L8_RAT Naip6 Lcp2 Cdin1 Mpzl2 Lrrc14b
Bmf F1M520_RAT Aff1 D3ZXI2_RAT Clic2 Hydin Fbxl13 Pstpip1 Dqx1 Lrrc34 Rnf138l1 F13a1 Pilrb1l3 Samd11 Mamdc2 Dtx3l Krt18 Shbg Mcm2 Osr1 Mesp2 Glra4 P2rx5 Bco2 Efcab6
Pf4 Hpdl Chek2 Cyp4f4 Cdnf Prc1 Togaram2 Pik3cg Klra1 Pcsk1 Scrn2 Hdac6 Ntn3 Hpse Asb4 Birc7 Slc25a37 Slc5a5 Wfikkn2 Trmt44 Det1 D3ZXG4_RAT Pierce1 Calcr Adamtsl3
Primpol Ccn5 P2ry6 Ssc4d Cd1d1 Cenpn Ace2 Ttll3 Helz2 Lin9 Fhip1a Lrrc71 Cmtm3 Klhl6 Castor1 Ccl6 Lrrc46 Sh3tc1 Ptpn18 Mr1 C8h3orf62 Lair1 Il10ra Ngf Akip1
Kif24 D4AA49_RAT Ube3d Ttc12 Abcc2 Syce1 Ccdc13 Gcnt2 Kif22 Lrrc9 Oprd1 Ankdd1a Gpr84 Slc1a5 Rcor2l1 Nedd1 Rpl7-ps3 Liat1 C2h4orf46 Fam194c Kif6 Spaca9 Fam221a Cage1 Lyve1
Gipc2 Pla2g4b Chit1 Tnfrsf4 Ly6g6d Snx20 Saxo4 Galc Arl11 Prdm11 Cfap44 Prdm10 Emilin1 Scp2d1 Tmem52 Scgb1c1 B3galt4 Gins4 Nod1 Hgf Cmtm7 Gpnmb Ttc23 Ttc16 Scel
Ccdc78 Fbln7 Cdc20 Prg4 Nfatc1 Stra6 Fmo4 Gypc Mycbpap Slc2a4 Asb14 Mroh8 Rtkn2 Ifit3 Uvssa Abcg3l1 Mfap2 Pabpc5 Gem Prokr2 Zfp696 Spata20 Dpt Dapp1 C1qtnf9
Marveld1 Synpo2 Kif26b Lum Edn3 Ano2 Echdc2 Apom Adam12 Brdt Ifi44 Stc1 Asap3 P2ry1 Kctd12b Siglecf Ube2l6 D4A242_RAT Casq2 Stk26 Akr1b7 Dnajb3 Dock2 Kcnk15 Mpzl3
Tex15 Slfn9 Tnfaip8l2 Slc11a1 Irf7 Slc9a3 Ly75 Nos3 Cdh1 F1LUJ0_RAT Akr1b15 Foxs1 Alpk1 Chrdl1 Apoa5 Spon2 Spc24 Lrguk Scx Tlr3 Pde3a Trim21 F1M4G6_RAT LOC102555086 Lama3
Tead3 Trim7 C1qtnf3 Zfp862 Cimap1b Il10rb Ppic Pgcka1 Igsf10 Fes Sh3tc2 RT1-T24-1 Gfra4 Cpt1b Sytl4 LOC108351703 Gipr Ticam2 Nsl1 Hcrtr2 Flvcr2 C11h3orf52 Mx1 Ltbp1 Dmgdh
Wtip Npy5r Plin3 F1M063_RAT Gal3st4 Rem2 Ifit1bl C1h10orf90 C4bpb Rn50_10_0699.2 Sp140 Rad54l2 Spata17 Foxc1 Tmem132c Cyp2r1 Clcn1 Disp1 F11r Lacc1 Rac2 Brca1 Sfmbt2 Fgf22 Abcc10
Tnfsf15 Fam227b Nmnat3 Drc9 Tp53rkb Iba57 Stk10 Samsn1 Arhgef5 Sall3 Rtl4 Nrg1 Trim34 Cfap100 Spag5 Apobec2 Armc2 Pex11g Fbxo36 Pstpip2 Spdl1 Mthfs E9PTV9_RAT Fancb Nme9
Stk36 Rps4x-ps13 Tmem30c Bend3 Nid2 Cfap46 Zmiz2 Efcc1 Oprm1 Abhd15 Ccdc180 Sema3d Parp16 Pla2g2c Zfp69 Sgk2 Msantd5 Syne3 F1M405_RAT Nudt15 Rad54l Sla2 Rbl1 Pih1d2 Flacc1
Tlr7 Scml4 Hfm1 Eid2b Jchain Cyct Hbegf Plk4 Pard6b Tnni3 Sp100 Fbxo4 Pigv Tnfsf9 Nek3 Catsper2 Tfcp2l1 Pcolce2 Ano5 Magee2 Tifab Sft2d3 Wnt3 Spag1 Nuak2
Rpl26-ps13 Cyp4f17 Tmem88 Tal1 Gsdmd Tigd3 Robo3 Egfem1 Slc16a9 Pop1 Bdh2 Slc7a7 Mctp2 Chtf18 Enox2 Zfp438 Map3k7cl Adamts19 Gna15 D3ZEN2_RAT Ttc21a Ntf3 Pole P2ry2 Nr6a1
Arhgap30 Ammecr1 Stpg4 Cradd Ptges3l Rimbp3 Gli4 Pard3b Lsp1 C8h19orf38 Tmem267 Steap4 Pth1r Gpr160 Slc4a5 Polm Dok2 Smpx Inmt Dcdc2a Dnai1 F1M556_RAT Exosc8 Arhgap15 Vamp5
Pask Sapcd1 Gimap6 Daw1 Rsad2 Abcg3l3 Psmb9 Apoa1 Ano1 Med26 Mcf2 Nemp2 Tmprss7 Itpripl1 Cfap53 Haspin Bnc2 Atrip Izumo4 Rgs22 Vrk2 Depp1 Fam20a Asb5 Zfp764l1
Sigirr Proca1 Fbn1 Glis3 F1M8A7_RAT Rem1 Angptl1 Asb16 D3ZUF0_RAT Ecrg4 Tirap Slc26a1 Fgg Neurl2

Genes annotated directly: confidence 3, BodyMap | confidence 2, MIT (179):
Atp2a2, S100b, Tubb4a, Itm2c, Ywhab, Ppp3ca, Calm3, Napb, Atp5f1e, Rps14, Ctsb, Hsp90ab1, Eef1a1, Rplp0, Bsg, Rps27, Gnb1, Nefl, Ywhae, Oaz1, Calr, Tomm20, Nsg2, Rps3, Atp5f1b,
Rpl23, Fez1, Ttc3, Rplp1, Itm2b, Cox6c, Ckb, Sparc, Fkbp1a, Glul, Sptan1, Rpl4, Morf4l2, Lamp1, Srsf5, Stmn1, Sub1, Hspa8, Psap, Atp5me, Atp2b1, Stmn3, Slc1a3, Fau, Atp1a1,
Cplx2, Camk2a, Atp5mg, Prkar1a, Cox4i1, Slc25a4, Ndrg4, Rtn1, Rpl21, Gpi, Rab2a, Ndfip1, Cyfip2, Dynll1, Nap1l5, Akr1a1, Gpm6a, Vdac3, Nsg1, Coxfa4, Thy1, Cnp, Snap25, Map2, Vdac1,
Cox7c, Serinc1, Ptn, Tspan3, Csnk1a1, Eif4a2, Ghitm, Cd81, Cpe, Rpl13a, Atp6v1d, Sptbn1, App, Aplp1, Tspan7, Atp1a2, Rnf14, Pafah1b1, Ywhaz, Atp6v1e1, Pja2, Tuba4a, Cfl1, Bcat1, Mdh1,
Cox7a2, Cltc, Slc25a5, Ncdn, Scd2, Cnbp, Septin7, Kif5a, Ttr, Pebp1, Scg5, Rpl35, Atp5f1a, Ndufb9, Atp6v0d1, Rpl24, Rps29, Slc1a2, Tubb3, Impact, Sdcbp, Mt3, Map1b, Rpl41, Ddx5,
Slc25a3, Calm2, Uba52, Nckap1, Uqcrh, Uchl1, Atp5po, Rps7, Hspa5, Dpysl2, Atp6v1b2, Plekhb1, Slc17a7, Atp5mf, Cox5b, Pkm, Aldoc, Vsnl1, Pvalb, Rpl14, Tpt1, Ldhb, Cntn1, Skp1, Atp5mc3,
Ndrg2, Syt11, Rpl3, Kif5c, Gapdh, Ptgds, Slc22a17, Gfap, Ywhag, Uqcr11, Pgam1, Rpl19, Rps11, Gpm6b, Clu, Prdx2, Prnp, Tf, Nell2, Rab6a, Aplp2, Sqstm1, Sod1, Ap2m1, Eef2,
Pcp4, Rps23, Syt1, Cox6a1

Genes annotated directly: confidence 1, BodyMap | confidence 0, MIT (548):
P2rx7, C5h1orf216, Wdr76, Dpysl5, Npl, Agbl4-2, Zfp52, Dbil5, Zfp53, Cfap141, Zfp708, Gprin3, Zranb3, Casp4, Fras1, Clip3, Zfp964, Slirp, Crybg3, Myo5c, Irs1, Herc6, Pcdh15, Fancc, Sowahb,
Gpr150, Cecr2, Msantd7, Cnpy1, Wdr27, Aste1, M0R5W5_RAT, Ice2, Ncf1, Sostdc1, Slc1a6, Dnah11, Scgn, P2ry13, M0R6V5_RAT, Pcdhb20, Aplf, Zfp300, Unc93b1, Ryr3, Myo19, Cd53, Poln, Tmtc3, Ccser1,
Sned1, Arhgef37, Zfp472, Gabpb1, Ldlrad1, Slc38a6, Slc31a2, Tp53inp1, Bbs12, Rskr, Pcdhb14, Fam199x, Eml6, Ttc38, Zfp867, Antxr2, D3ZLR0_RAT, Zfp617, Ptchd1, Lcor, Gcfc2, Zfp77, Top3a, Vwc2, Cdh15,
Cep295, Lrrc2, Zbbx, Ccdc15, Rpl24l1, Adra1a, Ppp1r17, Sntb2, Lrrcc1, C2h4orf33, Tektip1, Pcdhgb4, Ago4, Heatr5a, Cenpl, Fat4, Zbtb26, Hacl1, Zfp516, Cd86, Cfap276, Slfn2, Syce1l, Atp11c, Lca5,
Nfe2l3, Fzd7, LOC100912227, Arid4b, Gpc6, Icoslg, Clxn, Mettl18, Smokl3, Chsy3, Fbxl12, Gulp1, Acat2l1, Nup160, Haus5, Ormdl1, Cyp3a9, Lekr1, Kcnj13, Zfp458, Pcdhb4, Etaa1, Kat2b, D3Z7Y4_RAT, En2,
Insyn2a, Nbeal1, Acvr1c, Pi4k2b, LOC100911841, Tango6, Zfp39, Frmd3, Xpo4, Mybph, M0R6N8_RAT, Clic6, Atad5, Serpina1, Nlrp1a, Minar1, Tedc2, Rnf32, Pcdhb10, Mettl15, D3ZV53_RAT, Ddx31, Cfap126, Clcn5, Lpar6,
Eri2, Stard9, Snap23, Grcc10, Zfp780b, Tasor2, H6pd, Parp9, Cntrl, C1s, Des, Kiaa1328, Lama2, Kif20a, Il16, Lmln, Taf4b, Taf5, Vma21, Adat1, Cntnap5bl1, Epha3, Dgkh, Fgl2, Rarres1,
Elf1, Cdh19, Nxt2, Gc, Pcdhb11, F1LTD4_RAT, Nckap1l, Mrpl36, Nxpe1, Fat3, Slitrk6, Pstk, Zfp41, Svil, Zcchc4, Slc16a4, Ripply2, Arl6ip6, Adat2, Zfp791, Myt1, Setl2, Zfp455l1, Drc5, Acsm5,
Plag1, Ccdc138, Cep162, Atr, Suv39h2, Kcne2, Chd1l, Cfap251, Kcnk10, Trh, Phka2, Fkbp7, Pdxdc1, Serpina3l, D3ZN57_RAT, Zbed4, Trim17, Mme, Tmem131l, Cdhr1, Tbc1d12, 2700097O09Rikl, Lepr, LOC108349606, Pola1,
Pcdh11x, Slc5a7, Prss55, Lysmd3, Il1rapl1, Zfp873, Cep126, H2ac21, Kcnh5, Pter, Dock11, Ifi27l2a, Brwd3, Pros1, Mybl1, Ankrd16, Atp13a5, Rest, Prkdc, Rhpn2, Anxa1, Spidr, Filip1l, Itpr2, Ccdc18,
Cntnap5b, Malt1, Fan1, Slc15a3, F1LT46_RAT, Pnpla4, Elmod2, Pm20d2, Pcdhga3, Dnah9, Zdhhc15, Spty2d1, Fndc9, Cep112, M0R4I5_RAT, H4f3, Dclre1c, Fmn1, Acss3, Lpp, Mis18a, Tbc1d32, Mutyh, Fbxw17, Znf431l4,
Hacd1, Pcdh18, Atm, Mkx, Fam169b, Zfp136, Ranbp17, M0RAW9_RAT, Pcdhga9, Abhd1, Rttn, Bclaf3, Rpl37, Mnd1, D3ZXG1_RAT, Dorip1, Jade3, Ptchd4, Dnajb13, Mipol1, Parp3, Egfr, Pcdhga5, Meis1, Rgl3,
Klhl15, Atg16l2, Elmo3, Gltpd2, F1M6K3_RAT, Cntnap5c, Tmem151a, H2bc21, Pot1b, Zfp711, Mterf3, Prorsd1, Cntln, Eya4, Purg, Col19a1, Zfp113, Stard6, Gcnt1, Poli, Zfp169, Pou2f1, Jrkl, Aurkb, Mettl25,
Wrn, Mthfd2, Stk35, Zfp236, Aurka, RGD1565158, Arsg, F1LVK8_RAT, Tma16, D3ZGY4_RAT, Rnf213, Bbof1, Gabpb2, Gal, Myl11, Tll1, M0R6I1_RAT, LOC684762-4, Zfp78, Slf1, Atp2a3, Pex12, Akr1c19, Rarb, Ska2,
Tspan8, Rnf122, Exo5, Rdm1, Zfat, Zfp418, R3hcc1l, Slc7a2, Folr1, Tifa, Sgms2, Dtwd1, Aox1, Cdkn2c, Slc35d4, Zfp3, Adamts1, Ttll4, Rpe65, Nudt6, Tmem150b, Nsun6, Agmo, Dennd1b, Slc25a2,
Phf6, Svep1, Trmt11, Parp12, Ezh2, Parp14, Dcaf17, Tec, Oasl2, Mthfsd, Fbxo15, Elk3, Rn50_X_1141.3, Cdc14b, Klhdc7a, Gask1b, Greb1l, Ino80d, Stxbp4, LOC102546963, Mpp7, Pcdhb16, Cldn15, Smyd4, Znf780b,
Qtgal, Pdgfd, Jag1, Nt5dc1, Phtf2, Lrrc51, Ndst3, Wdhd1, Rps6ka6, Kbtbd8, Slc26a2, Polh, Apool, Exosc3, Pkib, Gas1, Ankrd37, Sik1, Rex2l3, Bche, Zbtb37, Apol3l1, Styx, Ebi3, M0R9G9_RAT,
Cdc25c, Fdxacb1, Mlf1, Pign, Dhrs7l1, LOC100912030, Pms1, Xpa, Scn9a, Ankrd39, Grk4, Zfp273l-ps1, Slc25a51, Spata6l, Tmc5, Ccne2, Mcmdc2, Ccr5, Slc2a12, Mid1, Chst7, Mad2l1, Rad18, Hp, Faxdc2,
Kcnrg, G2e3, Efcab7, Slc35b3, N4bp2, Arrdc4, Dcun1d3, Ago3, Spmip4, Tet1, Map3k2, Slc46a3, Mfn2, Htr4, Zfp780b-ps1, Star, Hdx, Gmnn, Morn2, Aqp1, Tgfbi, Shisa8, Adam4, Oaz3, Mgat4c,
Crtc3, Rwdd2a, Glipr1, Lancl3, Trpv6, Csgalnact2, Arhgap42, Oprk1, Ints9, Zfp51l1, LOC102555453-2, Dach1, Tm4sf1, Llph, Khnyn, Prdm5, Dpm3, Slc46a1, Ly6g6e, Alg6, Slc66a3, Ndp, Pbld1, Slc6a5, Cd46,
Zfp950, Marchf11, Vcf2, Doc2g, Bach1, Angptl2, Mphosph9, Depdc7, Pak2, Abraxas1, D3Z940_RAT, Ctsc, Zfp872, Cdv3l1, LOC690826, Pde1c, Dnajc25, Sytl5, Kl, Nsun7, Adgrg6, Ttpa, Akr1c14, Trappc2b, Zfp518a,
Nme5, Mab21l2, Pde5a, Aass, Mss51, Dync2h1, Htr1f, Pcdha2, Rbm15, F1M5G7_RAT, Pfn2, Mbd4, Adora2a, Adgre1, Mcc, Atad2, M0R4V2_RAT, Ska3, Cfap300, Angpt1, Slc10a7, Gimap9, Fcrl2

Genes annotated directly: confidence 0, BodyMap (497):
LOC102547344, Mixl1, Hspa1l, Tas1r3, Wdr38, Tmem79, Sfrp5, Actl10, Actn3, Kcnk18, Orc1, Rplp1l3, Prm2, Cimap1a, Zfp709l1, Glyat, Rin1-2, LOC498231, Fndc3c1, LOC100363289, F1LZY4_RAT, D4A870_RAT, Tulp2, Ube2d2b, A0A096P6M4_RAT,
Ppp1r14d, Miox, Or12d14b, Kcne3, Ttn, Sinhcaf, Zbtb33, Ca5a, Lrriq3, Mybpc2, 4933405O20Rikl, F1LWY4_RAT, Spin2a, Tas1r1, Irgc, LOC685406, Cpb1, F1LXA1_RAT, Surf4, Dnah5, Fam228b, Hao2, Hsd3b3, 1700040F17Rikl, Tmigd1,
Cox8c, Nmrk2, Gngt1, D3ZHE6_RAT, Has1, Andpro, Phyhip, Vom1r42, Pdzd9, Sptlc3, Usp50, P3r3urf, Prss52, ENSRNOP00000058750, Cetn1, Cyp2c7, Rn50_1_1362.2, Cabp4, Pcdha1, Aldh8a1, Smco1, Ankef1, Phb1-ps1, 1700012A03Rikl, C8h11orf97,
F1LWP8_RAT, Rpusd2, Itgb6, Tmem207, Ces1d, Sp8, D3ZC69_RAT, C19h19orf67, 1700001K19Rikl, Hrg, D3ZD15_RAT, Inca1, Cd80, Ceacam9, F1M0T2_RAT, Lrrc25, F1M0S7_RAT, Hes3, Apoc3, Trdn, Dynlt2, Q6TXE5_RAT, Iqcf3, LOC100909434, Mill1,
Ambp, LOC499573, Ckm, Atp1a4, Ccdc7b, Hsd17b6, Fscn3, Cfap157, Rbm44, Hmgb4, Wfdc6a, Ccdc183, Uchl3, Vom1r47, Cd8a, Phykpl, Fyb2, LOC102547954, B3gnt5, Tcim, Nsun4, Tex12, Slco1b2, Vom1r43, Znf442-2,
Gpr87, F2rl3, D3ZJH5_RAT, Cd160, Vom2r31, Cblif, D3ZI75_RAT, Cyp39a1, 4930488N24Rikl, Gpr18, Tgap1, Lrp2bp, Vom2r44, Ccdc122, Myh6, Gpat2, Zfp7, Scube3, Wdr54, Mki67, Sgo1, D4A7B4_RAT, Prss1, Clec2d2l1, Spata25,
Sh2d4a, Prm3, M0RAR5_RAT, Ncapg, F1LSY9_RAT, Tmco2, Tomt, H2aj, Klhl10, Apcdd1l, Ifnk, Esco2, Polq, Fndc8, Cd300e, Il22, F1M102_RAT, D4AD38_RAT, Prcd, Cst7, Cyp21a1, Rnf225, Ptger1, Exd1, Tcp11,
Mis18bp1, Trim31, Fibcd1, Tmem45b, Gpr82, Tpd52l3, Orm1, Naaladl1, Eomes, Xrcc3, Ccdc179, Rinl, Ccdc175, M0RD43_RAT, F1LUE9_RAT, Serpine3, Nphs2, Cyp2c23, Acod1, Ugt2b, Bhmt2, Mepce, Apobec4, Serpinc1, Tmem72,
Dppa3, Plbd1, Cyp11a1, Ncr3, Tmem239, D3ZQ96_RAT, Stap1, M0RCX1_RAT, Fam81b, Kcnk6, Azgp1, D4A9T8_RAT, LOC684762-3, Dnajb7, Ccdc150, Wee2, F1M1J6_RAT, Nmu, Neb, C2cd4b, Lrrc18, Tssk6, Mapk13, Timd2, Galnt5,
Gapdhs, F1M2Q3_RAT, Gk2, Cideb, C1h16orf82, Neu4, Ldhc, LOC684762-2, Or14c39, Prss51, Spaca1, Zfp14, Ccdc24, Gspt1, M0R5I2_RAT, Slc39a5, Kng1, Cela1, M0R5Y8_RAT, Eppin, Spesp1, Ptpn22, Fga, Fosl1, F1M2G0_RAT,
D4A883_RAT, Nufip2-ps1, F1M4C7_RAT, Myl3, LOC500594, Actl7a, Mip, Kap, F1LUI2_RAT, Tmem190, Rnf148, M0RDP0_RAT, Cryba1, H3c1, Slc7a12l1, Ttc39a, Tmem191c, LOC100912321, Rad54b, Rn50_X_0740.2, Prmt6, LOC100363193, Rsl1d1, Spetex2b, Adam32,
Actrt2, Clnk, M0RCI6_RAT, Rpl19l4, Jaml, M0R7A4_RAT, Psma8, Dcdc2b, Sftpa1, Duox1, Cela2a, Arrdc5, F1LZG0_RAT, Or52w1, Kiaa2012, Impg1, Rasef, Themis2, Ppp3r2, Rbm12, Adipoq, Galntl5, Haus1, Fam24a, Edaradd,
Igsf6, Lctl, M0RDE4_RAT, Tmem253, C4h12orf71, Cabs1, Tmem269, Fbp1, LOC500702, LOC100360507, LOC103695172, Pigr, H2bc27, Slc35g3, M0R6F6_RAT, Il9r, D4A0J6_RAT, LOC499584, Vom1r46, Atp6v1b1, Actl7b, Ccdc38, Gpr119, Ccdc54, Fetub,
Dkkl1, Tsacc, Pgk2, B9d1, Zfp385c, Lrrc31, F1LX92_RAT, ENSRNOP00000056277, Exoc7, C3h20orf144, LOC108350839, Tgm4, LOC103693372, Gcnt7, C3h15orf62, LOC100910497, Bpifc, Cfap206, D3ZS15_RAT, C9, D3ZGT4_RAT, Znf750, Ankrd61, F1M034_RAT, Chrna1,
Dnah3, Htr2b, Rpl36al-ps5, D3ZFK7_RAT, Ms4a4a, F1LU03_RAT, NEWGENE_1311937, Angptl3, RT1-DOa, Mamdc4, Milr1, Ccdc73, LOC100362040, C10h17orf107, F2, Smcp, Cyp2c6, Sec14l3, Ptger4, Ms4a4c, Ankrd24, Mrpl30, Pum3l1, D3ZPL5_RAT, D4A647_RAT,
Tssk3, Cldn20, F1M861_RAT, Tnni2, Gsdma, A1bg, Igh-6, Slc17a4, M0R8M4_RAT, Itih2, Lrrc19, D4ABQ2_RAT, M0R581_RAT, D3ZZ60_RAT, Frmd7, Polr2i, Glycam1, Pon1, Angptl7, Hemgn, Gpr151, Zfp280b, Tp53tg5, Tex47, D4A422_RAT,
M0R926_RAT, Dnajc5b, Lrrc38, Nt5c1b, F1LU15_RAT, Aadacl4fm2, Tsks, Piwil1, Mat1a, Isl1, Mael, Hils1, Ropn1, Slco1a5, D4A3A5_RAT, Acsbg2, Myl7, RT1-S2, Nxpe2, Dnah6, Dlg5l14, D3ZLG3_RAT, Spz1, Apob, Serpina3c,
Ccdc170, Pram1, Natd1, Slco5a1, Cytip, Mlkl, Rn50_13_0849.2, Myl1, Smad9, Calhm4, Pclaf, Miip, D3ZNA3_RAT, D4A8X2_RAT, C8h11orf65, rCG_63658, LOC499796, F1LY74_RAT, Ncr1, Fhl5, Frey1, Slc15a1, Gpr15, Ppcdc-2, Akap4,
Plek2, Arhgef39, D3ZD02_RAT, LOC685391, 1700109H08Rikl, Brd2, Stk33, Pole2, Fam32al1, Havcr1, LOC499565, Ell3, Adam3, Cltrn, Cct6b, Tcp10b, Acsm3, Acox2, D4ADP8_RAT, Serpind1, Spata4, Slc7a12, Phf8l, Atp1b4, Clec5a,
Vps37c, Cpa6, Naglt1, Gpr171, LOC500877, Tph1, LOC502176, Cxcl17, Plaat5, Mapre2, rCG_63673, C4h12orf60, Fbxl22, Adam5, Neurod4, Epha1, Fxyd4, D3ZKL6_RAT, Oxt, Tshb, Pzp2, Itih4

Genes annotated directly: confidence 1, MIT (77):
- M0R660_RAT
- Gpr4 (G protein-coupled receptor 4)
- Brms1l (BRMS1 like transcriptional repressor)
- Fosb (FosB proto-oncogene, AP-1 transcription factor subunit)
- Elobl7 (elongin B like 7)
- D4A269_RAT
- Tgfb1 (transforming growth factor, beta 1)
- RT1-N2 (RT1 class Ib, locus N2)
- ENSRNOP00000048883
- Glmp (glycosylated lysosomal membrane protein)
- Bahcc1 (BAH domain and coiled-coil containing 1)
- Ndufa3-ps3 (NADH:ubiquinone oxidoreductase subunit A3, pseudogene 3)
- Zfp628 (zinc finger protein 628)
- Prr36 (proline rich 36)
- Zfpm1 (zinc finger protein, multitype 1)
- Sap18-ps1 (Sin3A associated protein 18, pseudogene 1)
- Rps4x (ribosomal protein S4, X-linked)
- Rps24l7 (ribosomal protein S24 like 7)
- D3ZU87_RAT
- F1M937_RAT
- Nol12 (nucleolar protein 12)
- D3ZHP8_RAT
- LOC100359916 (heterogeneous nuclear ribonucleoprotein K-like)
- F1M6G3_RAT
- ENSRNOP00000041638
- Zfp575 (zinc finger protein 575)
- Acd (ACD, shelterin complex subunit and telomerase recruitment factor)
- Zdhhc12 (zDHHC palmitoyltransferase 12)
- D3ZZ95_RAT
- Rps8-ps17 (ribosomal protein S8, pseudogene 17)
- D4A1Q0_RAT
- Snrpgl1 (small nuclear ribonucleoprotein polypeptide G like 1)
- Slc6a4 (solute carrier family 6 member 4)
- Wnk4 (WNK lysine deficient protein kinase 4)
- LOC100365839 (40S ribosomal protein S3a-like)
- D3ZPN7_RAT
- Hyi (hydroxypyruvate isomerase)
- Setd1b (SET domain containing 1B, histone lysine methyltransferase)
- Rnf11 (ring finger protein 11)
- Ccdc107 (coiled-coil domain containing 107)
- Gng5-ps3 (G protein subunit gamma 5, pseudogene 3)
- F1LZC5_RAT
- Paxx (PAXX, non-homologous end joining factor)
- Stk32b (serine/threonine kinase 32B)
- D3ZTT9_RAT
- Cox11 (cytochrome c oxidase copper chaperone COX11)
- Siah3 (siah E3 ubiquitin protein ligase family member 3)
- Tma7b (translation machinery associated 7B)
- Sox18 (SRY-box transcription factor 18)
- Hapstr2 (HUWE1 associated protein modifying stress responses 2)
- Cldn5 (claudin 5)
- Ndufv3-ps1 (NADH:ubiquinone oxidoreductase subunit V3, pseudogene 1)
- Gh1 (growth hormone 1)
- Rpl36l2 (ribosomal protein L36 like 2)
- Lamtor4 (late endosomal/lysosomal adaptor, MAPK and MTOR activator 4)
- Hsp90aa1-ps17 (heat shock protein 90 alpha family class A member 1, pseudogene 17)
- Grin2d (glutamate ionotropic receptor NMDA type subunit 2D)
- D3Z908_RAT
- RT1-CE15 (RT1 class I, locus CE15)
- D4A1Z2_RAT
- A0A0H2UHJ3_RAT
- Egr4 (early growth response 4)
- D3ZN79_RAT
- Stap2 (signal transducing adaptor family member 2)
- Rtbdn (retbindin)
- Cfb (complement factor B)
- Cycs-ps9 (cytochrome c, somatic, pseudogene 9)
- Rpl23a-ps20 (ribosomal protein L23a, pseudogene 20)
- Preb (prolactin regulatory element binding)
- M0R601_RAT
- Snu13-ps5 (small nuclear ribonucleoprotein 13, pseudogene 5)
- Hba-a1 (hemoglobin alpha, adult chain 1)
- Palm3 (paralemmin 3)
- Tmem125-2
- Slc33a2 (solute carrier family 33 member 2)
- Msto1 (misato mitochondrial distribution and morphology regulator 1)
- Ybx1-ps3 (Y box binding protein 1, pseudogene 3)

Genes annotated directly: confidence 1, BodyMap | confidence 2, MIT (51):
Timm8b Gpx4 Atp5f1d Pdap1 Cdk5r2 Rnasek Fxyd7 Pnkd Fabp5 Shank1 Atp1b2 Map7d1 Cnih2 Cdc37 Dbn1 Cmip Sez6 Ntsr2 Pabpn1 Nebl Mapk8ip2 Rnf208 Dad1 M0RBM6_RAT Atp5mpl
Nrsn2 Nrxn2 Mapre3 Rpl36 Nbl1 Wasf1 Cops6 Pabpc1 Agap3 Chst1 Ly6e Cbarp Camta2 Sh3bgrl3 Pkn3 Olig1 Slc6a11 Palm Mtss2 Pcbp2 Prrc2a Lingo1 Rnd2 Agpat1 Fus
R3hdm4

Genes annotated directly: confidence 2, BodyMap | confidence 0, MIT (20):
- Cnbd2 (cyclic nucleotide binding domain containing 2)
- F1LXX7_RAT
- H3f3c (H3 histone, family 3C)
- H4c14 (H4 clustered histone 14)
- Hist2h4a-2
- Kansl1l (KAT8 regulatory NSL complex subunit 1-like)
- LOC100360087 (ferritin light chain 1-like)
- LOC100361180 (40S ribosomal protein S17-like)
- LOC680227
- Lrp1b (LDL receptor related protein 1B)
- M0RCJ6_RAT
- M6pr (mannose-6-phosphate receptor, cation dependent)
- Odf2l (outer dense fiber of sperm tails 2-like)
- Ptp4a1 (protein tyrosine phosphatase 4A1)
- Q7TQ77_RAT
- Rps26l6 (ribosomal protein S26 like 6)
- Sdr9c7 (short chain dehydrogenase/reductase family 9C, member 7)
- Smim13 (small integral membrane protein 13)
- Uevld (UEV and lactate/malate dehydrogenase domains)
- Zfp664 (zinc finger protein 664)

Genes annotated directly: confidence 3, BodyMap; MIT (21):
mt-Co2, mt-Atp6, mt-Atp8, mt-Co3, mt-Nd6, mt-Nd3, Cst3, Atp1b1, Camk2n1, Plp1, mt-Cytb, Apoe, Tmsb4x, mt-Nd5, Actb, mt-Nd2, Zwint, Sparcl1, mt-Nd1, Calm1, Mbp

Genes annotated directly: confidence 3, BodyMap | confidence 1, MIT (4):
- Arpp19 (cAMP-regulated phosphoprotein 19)
- Cycs (cytochrome c, somatic)
- Itpr1 (inositol 1,4,5-trisphosphate receptor, type 1)
- mt-Nd4 (NADH dehydrogenase 4, mitochondrial)
